GO term: pericentriolar material
Species: Caenorhabditis elegans
Database: Gene Ontology annotations
Description: A network of small fibers that surrounds the centrioles in cells; contains the microtubule nucleating activity of the centrosome.
Identifier: GO:0000242
Parent terms: is a cellular anatomical structure; part of centrosome
Aspect: cellular component
Evidence codes: IDA direct assay; ISS sequence or structural similarity

Genes annotated directly (5):
- bbs-4 (BBSome complex member bbs-4): located in, ISS
- car-1 (Protein LSM14 homolog car-1): located in, IDA PMID:16267265
- dnc-2 (putative dynactin subunit 2): located in, IDA PMID:17947426
- spd-2 (Spindle-defective protein 2): located in, IDA PMID:15068791; IDA PMID:15186742; IDA PMID:23401519
- sys-1 (Beta-catenin homolog sys-1): colocalizes with, IDA (existence overlaps mitotic prometaphase) PMID:25819561
